# cell differentiation in spinal cord

Organism: Gallus gallus
Source: Gene Ontology annotations
Aspect: biological process
Evidence codes: IBA biological aspect of ancestor; IEA electronic annotation

The process in which relatively unspecialized cells acquire specialized structural and/or functional features that characterize the cells of the spinal cord. Differentiation includes the processes involved in commitment of a cell to a specific fate.

Genes annotated directly (1):
- LEUTX (leucine twenty homeobox): involved in, IBA; IEA

Further genes annotated to more specific terms (12):
- ALDH1A2 (aldehyde dehydrogenase 1 family member A2)
- ASCL1 (achaete-scute family bHLH transcription factor 1)
- DLL4 (delta like canonical Notch ligand 4)
- DRAXIN (dorsal inhibitory axon guidance protein)
- FOXN4 (forkhead box N4)
- LHX1 (LIM homeobox 1)
- LHX5 (LIM homeobox 5)
- LHX9 (LIM homeobox 9)
- LMO4 (LIM domain only 4)
- MNR2 (homeodomain protein)
- MNX1 (motor neuron and pancreas homeobox 1)
- TBX20 (T-box 20)

Identifier: GO:0021515
Parent terms: is a cell differentiation; part of spinal cord development
Child terms with annotated genes: ventral spinal cord interneuron differentiation (3); spinal cord motor neuron differentiation (7); spinal cord association neuron differentiation (2); commissural neuron differentiation in spinal cord (1)
